Organism: Drosophila melanogaster
Source: Gene Ontology annotations
Aspect: biological process
Evidence codes: IGI genetic interaction; IMP mutant phenotype

Genes annotated directly (2):
- Abl (Abl tyrosine kinase): involved in, IMP PMID:24466097
- Kr-h1 (Kruppel homolog 1): involved in, IGI with babo PMID:17562531

Further genes annotated to more specific terms (10):
- bif (bifocal)
- btl (breathless)
- Fmr1 (Fragile X messenger ribonucleoprotein 1)
- HDAC1 (Histone deacetylase 1)
- HDAC6 (Histone deacetylase 6)
- pros (prospero)
- Pten (Phosphatase and tensin homolog)
- Rtca (RNA 3'-terminal phosphate cyclase)
- tap (target of Poxn)
- Ythdf (YTH N6-methyladenosine RNA binding protein)

GO term: negative regulation of neuron projection development
Any process that decreases the rate, frequency or extent of neuron projection development. Neuron projection development is the process whose specific outcome is the progression of a neuron projection over time, from its formation to the mature structure. A neuron projection is any process extending from a neural cell, such as axons or dendrites (collectively called neurites).
Identifier: GO:0010977
Parent terms: is a regulation of neuron projection development; is a negative regulation of cell projection organization
Regulates: negatively regulates neuron projection development
Child terms with annotated genes: negative regulation of axonogenesis (7); negative regulation of neuron projection regeneration (3)
